Organism: Homo sapiens
Source: Harmonizome dataset COMPARTMENTS Text-mining Protein Localization Evidence Scores
Set type: cellular component
Association: protein-cellular component associations from automated text-mining of biomedical literature
Measurement: association by text-mining

Genes (9):
ZPBP2, ZP3, UMOD, ZP2, SNORA29, GP2, PTMS, ACR, HSPD1

Gene list: zona pellucida receptor complex
A multisubunit complex comprising the chaperonin-containing T-complex and several other components involved in mediating sperm-oocyte Interaction. (Gene Ontology, GO_0002199)
